Organism: Homo sapiens
Source: Enrichr library Rare Diseases AutoRIF Gene Lists
Set type: genes associated with a disease
Resource: https://amp.pharm.mssm.edu/geneshot/

Genes (83):
ABO, AGA, ATM, BAD, BCR, BID, BOLL, C3, CARS1, CBLIF, CBS, CCL5, CCS, CD14, CD19, CD4, CD40, CD68, CD80, CEACAM5, CFTR, CHAD, COMT, CR1, CRH,
CSF2, CXCL8, CXCR2, CYP19A1, CYP1B1, CYP2C19, CYP2C9, CYP3A4, DCP2, EFS, FES, GAN, GATC, HBD, HIRA, HLA-A, HMGB1, HOMEZ, HP, IDE, IL10, IL13, IL17A, IL17C, INA,
ITCH, KY, LAT, LEPR, LUM, MAL, MARS1, MGP, MICA, MPO, MUSK, MYD88, NOS2, NSF, PALM, POLE, POR, PPID, PTS, REN, RIDA, RPS3, SMS, SRI, STH,
STS, TEF, TLR2, TLR4, TNF, TNN, TRH, UBC

Gene list: Mycetoma
